# Memory impairment

Organism: Homo sapiens
Source: Human Phenotype Ontology gene annotations

An impairment of memory as manifested by a reduced ability to remember things such as dates and names, and increased forgetfulness.

Genes with this phenotype in their diseases (153):
- MT-TS1 (mitochondrially encoded tRNA serine 1 (UCN)): MELAS (ORPHA:550, frequent)
- MT-ND1: MELAS (ORPHA:550, frequent)
- GRN: GRN-related frontotemporal lobar degeneration with Tdp43 inclusions (OMIM:607485); Behavioral variant of frontotemporal dementia (ORPHA:275864, very frequent); Progressive non-fluent aphasia (ORPHA:100070, very frequent)
- TMEM106B: Behavioral variant of frontotemporal dementia (ORPHA:275864, very frequent); Progressive non-fluent aphasia (ORPHA:100070, very frequent)
- USP48: Cushing disease (ORPHA:96253, occasional)
- MYORG: Bilateral striopallidodentate calcinosis (ORPHA:1980, occasional); basal ganglia calcification, idiopathic, 1 (OMIM:213600); basal ganglia calcification, idiopathic, 7, autosomal recessive (OMIM:618317)
- PDGFRB: Bilateral striopallidodentate calcinosis (ORPHA:1980, occasional); basal ganglia calcification, idiopathic, 1 (OMIM:213600)
- CMPK2: Bilateral striopallidodentate calcinosis (ORPHA:1980, occasional)
- VAMP1: spastic ataxia 1 (OMIM:108600); Autosomal dominant spastic ataxia type 1 (ORPHA:251282, frequent)
- MPV17 (mitochondrial inner membrane protein MPV17): mitochondrial DNA depletion syndrome 6 (hepatocerebral type) (OMIM:256810, 1/1)
- IL10: Behçet disease (ORPHA:117, occasional)
- IL12A-AS1: Behçet disease (ORPHA:117, occasional)
- SPG7 (SPG7 matrix AAA peptidase subunit, paraplegin): Spastic paraplegia type 7 (ORPHA:99013, very rare); hereditary spastic paraplegia 7 (OMIM:607259, 2/3)
- NAA60: Bilateral striopallidodentate calcinosis (ORPHA:1980, occasional); basal ganglia calcification, idiopathic, 1 (OMIM:213600)
- PMS1: Lynch syndrome (ORPHA:144, occasional)
- PSAP: Metachromatic leukodystrophy, adult form (ORPHA:309271, frequent)
- MYD88: Waldenström macroglobulinemia (ORPHA:33226, occasional)
- IL23R (interleukin 23 receptor): Behçet disease (ORPHA:117, occasional)
- CHEK2 (checkpoint kinase 2): Familial colorectal cancer Type X (ORPHA:440437, occasional)
- SIM1: Obesity due to SIM1 deficiency (ORPHA:369873, frequent)
- MT-ND4: MELAS (ORPHA:550, frequent)
- STUB1: Autosomal recessive cerebellar ataxia due to STUB1 deficiency (ORPHA:412057, occasional)
- NF1: 17q11 microdeletion syndrome (ORPHA:97685, frequent)
- SPG11 (SPG11 vesicle trafficking associated, spatacsin): Autosomal recessive spastic paraplegia type 11 (ORPHA:2822, frequent)
- AKT1: Meningioma (ORPHA:2495, occasional)
- STAT4: Behçet disease (ORPHA:117, occasional)
- SLC2A3: Huntington disease (ORPHA:399, frequent)
- TUBG1 (tubulin gamma 1): 15q11.2 microdeletion syndrome (ORPHA:261183, frequent)
- PIK3CA: Lynch syndrome (ORPHA:144, occasional); Meningioma (ORPHA:2495, occasional)
- MT-CO2: MELAS (ORPHA:550, frequent)
- TGFBR2: Lynch syndrome (ORPHA:144, occasional)
- PRNP: inherited Creutzfeldt-Jakob disease (OMIM:123400); Spongiform Encephalopathy with Neuropsychiatric Features (OMIM:606688, 3/9); Huntington disease-like 1 (ORPHA:157941, occasional); 1 more
- CTSA: brain small vessel disease 6 with leukoencephalopathy (OMIM:621394, 1/1)
- PIDD1: intellectual developmental disorder, autosomal recessive 75, with neuropsychiatric features and variant lissencephaly (OMIM:619827, 3/12)
- PDGFB: basal ganglia calcification, idiopathic, 5 (OMIM:615483, 4/31); Bilateral striopallidodentate calcinosis (ORPHA:1980, occasional); basal ganglia calcification, idiopathic, 1 (OMIM:213600); 1 more
- MT-CO3: MELAS (ORPHA:550, frequent)
- MUTYH: Familial colorectal cancer Type X (ORPHA:440437, occasional)
- CYLD: frontotemporal dementia and/or amyotrophic lateral sclerosis 8 (OMIM:619132, 12/12)
- ATN1: Dentatorubral pallidoluysian atrophy (ORPHA:101, occasional)
- SORL1: Early-onset autosomal dominant Alzheimer disease (ORPHA:1020, very frequent)
- HLA-B: Behçet disease (ORPHA:117, occasional)
- PSEN2 (presenilin 2): Early-onset autosomal dominant Alzheimer disease (ORPHA:1020, very frequent); Alzheimer disease 4 (OMIM:606889, 2/2)
- RRP12: Bilateral striopallidodentate calcinosis (ORPHA:1980, occasional); Idiopathic Basal Ganglia Calcification 11 (OMIM:621452, 1/1)
- RAB3A: Spinocerebellar ataxia 52 (OMIM:621535, 2/2)
- ARSA: Metachromatic leukodystrophy, adult form (ORPHA:309271, frequent)
- MT-ND5: MELAS (ORPHA:550, frequent)
- USP8: Cushing disease (ORPHA:96253, occasional)
- NIPA1: 15q11.2 microdeletion syndrome (ORPHA:261183, frequent)
- CSF1R: leukoencephalopathy, diffuse hereditary, with spheroids 1 (OMIM:221820, 3/3)
- TYROBP: Nasu-Hakola disease (ORPHA:2770, very frequent); polycystic lipomembranous osteodysplasia with sclerosing leukoencephalopathy 1 (OMIM:221770)
- BRCA2: Familial colorectal cancer Type X (ORPHA:440437, occasional)
- GOSR2: progressive myoclonic epilepsy type 6 (OMIM:614018, 2/6)
- SUFU: Meningioma (ORPHA:2495, occasional)
- GRIN2A: Landau-Kleffner syndrome (ORPHA:98818, occasional)
- TERT: Meningioma (ORPHA:2495, occasional)
- FGF14: Spinocerebellar ataxia type 27A (ORPHA:98764, frequent)
- TREX1: Retinal vasculopathy with cerebral leukoencephalopathy and systemic manifestations (ORPHA:247691, occasional)
- MEFV: Behçet disease (ORPHA:117, occasional)
- BAP1: Meningioma (ORPHA:2495, occasional)
- HMBS: Acute intermittent porphyria (ORPHA:79276, occasional)
- ATRX: Cushing disease (ORPHA:96253, occasional)
- APP: ABeta amyloidosis, Iowa type (ORPHA:324708, very frequent); Early-onset autosomal dominant Alzheimer disease (ORPHA:1020, very frequent)
- SLC25A13 (solute carrier family 25 member 13): Citrullinemia type II (ORPHA:247585, frequent)
- MMACHC: Methylmalonic acidemia with homocystinuria, type cblC (ORPHA:79282, occasional)
- EIF2B2: leukoencephalopathy with vanishing white matter 2 (OMIM:620312, 1/1)
- PRORP: combined oxidative phosphorylation deficiency 54 (OMIM:619737, 1/8)
- RPS20: Familial colorectal cancer Type X (ORPHA:440437, occasional)
- PRKCG: spinocerebellar ataxia type 14 (OMIM:605361)
- JAM2: Bilateral striopallidodentate calcinosis (ORPHA:1980, occasional); basal ganglia calcification, idiopathic, 1 (OMIM:213600)
- VCP: Autosomal dominant Charcot-Marie-Tooth disease type 2Y (ORPHA:435387, occasional); Behavioral variant of frontotemporal dementia (ORPHA:275864, very frequent); Progressive non-fluent aphasia (ORPHA:100070, very frequent)
- NR3C1: Cushing disease (ORPHA:96253, occasional)
- MT-ND6: MELAS (ORPHA:550, frequent)
- SMARCE1 (SWI/SNF related BAF chromatin remodeling complex subunit E1): Meningioma (ORPHA:2495, occasional)
- EPCAM: Lynch syndrome (ORPHA:144, occasional)
- MT-TF: MELAS (ORPHA:550, frequent)
- ATXN3 (ataxin 3): Machado-Joseph disease type 1 (ORPHA:276238, occasional); Machado-Joseph disease type 3 (ORPHA:276244, occasional); Machado-Joseph disease type 2 (ORPHA:276241, occasional)
- ARHGEF15: brain small vessel disease 5 with osteoporosis (OMIM:621331, 1/1)
- PSEN1: Alzheimer disease 3 (OMIM:607822); Early-onset autosomal dominant Alzheimer disease (ORPHA:1020, very frequent); Behavioral variant of frontotemporal dementia (ORPHA:275864, very frequent); 1 more
- MT-TL1: MELAS (ORPHA:550, frequent)
- GNE: Sialuria (ORPHA:3166, very frequent)
- TOMM40: Early-onset autosomal dominant Alzheimer disease (ORPHA:1020, very frequent)
- TLR4: Behçet disease (ORPHA:117, occasional)
- SPAST: hereditary spastic paraplegia 4 (OMIM:182601)
- APOE: Alzheimer disease 3 (OMIM:607822); Alzheimer disease 4 (OMIM:606889, 2/2)
- XPR1 (xenotropic and polytropic retrovirus receptor 1): Bilateral striopallidodentate calcinosis (ORPHA:1980, occasional); basal ganglia calcification, idiopathic, 1 (OMIM:213600); basal ganglia calcification, idiopathic, 6 (OMIM:616413)
- ATM: Familial colorectal cancer Type X (ORPHA:440437, occasional)
- CHMP2B: frontotemporal dementia and/or amyotrophic lateral sclerosis 7 (OMIM:600795); Behavioral variant of frontotemporal dementia (ORPHA:275864, very frequent); Progressive non-fluent aphasia (ORPHA:100070, very frequent)
- TIA1: amyotrophic lateral sclerosis 26 with or without frontotemporal dementia (OMIM:619133, 1/9)
- UBAC2: Behçet disease (ORPHA:117, occasional)
- MLH1: Lynch syndrome (ORPHA:144, occasional)
- KDM1A: Cushing syndrome due to bilateral macronodular adrenocortical disease (ORPHA:189427, occasional)
- BRAF: Cushing disease (ORPHA:96253, occasional)
- C4A: Behçet disease (ORPHA:117, occasional)
- ACSF3: Combined malonic and methylmalonic acidemia (ORPHA:289504, occasional)
- MSH6: Lynch syndrome (ORPHA:144, occasional)
- EIF2B1: leukoencephalopathy with vanishing white matter 1 (OMIM:603896)
- BMPR1A: Familial colorectal cancer Type X (ORPHA:440437, occasional)
- FAS: Behçet disease (ORPHA:117, occasional)
- CCR1: Behçet disease (ORPHA:117, occasional)
- ERAP1: Behçet disease (ORPHA:117, occasional)
- IFNGR1: Behçet disease (ORPHA:117, occasional)
- PMS2: Lynch syndrome (ORPHA:144, occasional)
- ECM1: lipoid proteinosis (OMIM:247100)
- ARMC5: Cushing syndrome due to bilateral macronodular adrenocortical disease (ORPHA:189427, occasional)
- MT-TW: MELAS (ORPHA:550, frequent)
- JPH3: Huntington disease-like 2 (ORPHA:98934, occasional); Huntington disease-like 2 (OMIM:606438, 1/1)
- MT-TQ: MELAS (ORPHA:550, frequent)
- SQSTM1: Behavioral variant of frontotemporal dementia (ORPHA:275864, very frequent)
- ALDH18A1: Autosomal dominant spastic paraplegia type 9A (ORPHA:447753, occasional)
- POLG: Sensory ataxic neuropathy-dysarthria-ophthalmoparesis syndrome (ORPHA:70595, occasional)
- SEMA4A: Familial colorectal cancer Type X (ORPHA:440437, occasional)
- REEP2: Autosomal spastic paraplegia type 72 (ORPHA:401849, occasional)
- NOTCH3: cerebral arteriopathy, autosomal dominant, with subcortical infarcts and leukoencephalopathy, type 1 (OMIM:125310, 1/1); CADASIL (ORPHA:136, occasional)
- AFG3L2: Spinocerebellar ataxia type 28 (ORPHA:101109, very rare)
- KRAS: Lynch syndrome (ORPHA:144, occasional)
- AMACR: Congenital bile acid synthesis defect type 4 (ORPHA:79095, occasional)
- NIPA2: 15q11.2 microdeletion syndrome (ORPHA:261183, frequent)
- CP: Aceruloplasminemia (ORPHA:48818, occasional)
- TRAF7: Meningioma (ORPHA:2495, occasional)
- HTT: Huntington disease (ORPHA:399, frequent)
- MT-CO1: MELAS (ORPHA:550, frequent)
- POLE: Familial colorectal cancer Type X (ORPHA:440437, occasional)
- MSH2: Lynch syndrome (ORPHA:144, occasional)
- UGT1A1: Crigler-Najjar syndrome type 1 (ORPHA:79234, occasional)
- NPAT: Familial colorectal cancer Type X (ORPHA:440437, occasional)
- NPTX1: spinocerebellar ataxia 50 (OMIM:620158, 1/16)
- ABCD1: Adrenomyeloneuropathy (ORPHA:139399, occasional); X-linked cerebral adrenoleukodystrophy (ORPHA:139396, occasional)
- POLD1: Familial colorectal cancer Type X (ORPHA:440437, occasional)
- ATXN1: Spinocerebellar ataxia type 1 (ORPHA:98755, frequent)
- KLRC4: Behçet disease (ORPHA:117, occasional)
- TWNK: Sensory ataxic neuropathy-dysarthria-ophthalmoparesis syndrome (ORPHA:70595, occasional)
- IL12A: Behçet disease (ORPHA:117, occasional)
- FMR1: Fragile X-associated tremor/ataxia syndrome (ORPHA:93256, very frequent); fragile X-associated tremor/ataxia syndrome (OMIM:300623)
- LAMB1: adult-onset leukoencephalopathy without lacunae (OMIM:621424, 3/6)
- ADA2: Sneddon syndrome (ORPHA:820, very frequent)
- CDH23: Cushing disease (ORPHA:96253, occasional)
- DNMT1: Autosomal dominant cerebellar ataxia-deafness-narcolepsy syndrome (ORPHA:314404, occasional); hereditary sensory neuropathy-deafness-dementia syndrome (OMIM:614116); autosomal dominant cerebellar ataxia, deafness and narcolepsy (OMIM:604121, 3/4)
- SCO2: cardioencephalomyopathy, fatal infantile, due to cytochrome c oxidase deficiency 1 (OMIM:604377, 1/1)
- MAPT: supranuclear palsy, progressive, 1 (OMIM:601104); Progressive supranuclear palsy-predominant parkinsonism syndrome (ORPHA:240085, occasional); Progressive supranuclear palsy-corticobasal syndrome (ORPHA:240103, frequent); 2 more
- TREM2: polycystic lipomembranous osteodysplasia with sclerosing leukoencephalopathy 2 (OMIM:618193); Nasu-Hakola disease (ORPHA:2770, very frequent); Early-onset autosomal dominant Alzheimer disease (ORPHA:1020, very frequent); 3 more
- MT-TS2: MELAS (ORPHA:550, frequent)
- SMO: Meningioma (ORPHA:2495, occasional)
- PRKAR1B: PRKAR1B-related neurodegenerative dementia with intermediate filaments (ORPHA:412066, very frequent)
- MT-TH: MELAS (ORPHA:550, frequent)
- ABCA7: Alzheimer disease 9 (OMIM:608907)
- GNAS: Cushing syndrome due to bilateral macronodular adrenocortical disease (ORPHA:189427, occasional)
- SMARCB1: Meningioma (ORPHA:2495, occasional)
- TP53 (tumor protein p53): Cushing disease (ORPHA:96253, occasional)
- CAMTA1: Non-progressive cerebellar ataxia with intellectual disability (ORPHA:314647, frequent)
- NF2: Meningioma (ORPHA:2495, occasional); Full NF2-related schwannomatosis (ORPHA:637, occasional)
- HLA-DQB1: inherited Creutzfeldt-Jakob disease (OMIM:123400)
- POU4F1: Non-progressive cerebellar ataxia with intellectual disability (ORPHA:314647, frequent)
- SLC20A2: Bilateral striopallidodentate calcinosis (ORPHA:1980, occasional); basal ganglia calcification, idiopathic, 1 (OMIM:213600)

Further genes annotated to more specific terms (14):
CTSH, GSN, HCRT, HLA-DRB1, MEN1, MOG, P2RY11, RNASEH1, RRM2B, TNFSF4, TRANK1, TTPA, YY1, ZNF365

Identifier: HP:0002354
Synonyms: Amnesia; Forgetfulness; Memory loss; Memory problems; Poor memory
Parent terms: is a Cognitive impairment
Child terms with annotated genes: Progressive forgetfulness (2); Transient global amnesia (22); Short term memory impairment (6); Long term memory impairment (1)
